# abnormally decreased number of multiciliated cell

Organism: Xenopus laevis
Source: Xenbase phenotype annotations

The presence of a reduced number of multiciliated cell.

Genes whose perturbation gives this phenotype (4):
- htt.L (huntingtin L homeolog): morpholino injection PMID:26192473
- htt.S (huntingtin S homeolog): morpholino injection PMID:26192473
- kif13b.L (kinesin family member 13B L homeolog): morpholino injection PMID:26079437
- kif13b.S (kinesin family member 13B S homeolog): morpholino injection PMID:26079437

Identifier: XPO:0131316
Synonyms: Reduced number of multiciliated cell
